# negative regulation of attachment of mitotic spindle microtubules to kinetochore

Organism: Rattus norvegicus
Source: Gene Ontology annotations
Aspect: biological process
Evidence codes: ISO sequence orthology

Any process that stops, prevents or reduces the frequency, rate or extent of attachment of spindle microtubules to kinetochore involved in mitotic sister chromatid segregation.

Genes annotated directly (1):
- Sirt1 (sirtuin 1): involved in, ISO

Identifier: GO:1902424
Synonyms: down regulation of attachment of spindle microtubules to kinetochore involved in mitosis; down regulation of attachment of spindle microtubules to kinetochore involved in mitotic sister chromatid segregation; down regulation of attachment of spindle microtubules to mitotic chromosome; down-regulation of attachment of spindle microtubules to kinetochore involved in mitosis; down-regulation of attachment of spindle microtubules to kinetochore involved in mitotic sister chromatid segregation; down-regulation of attachment of spindle microtubules to mitotic chromosome
Parent terms: is a negative regulation of attachment of spindle microtubules to kinetochore; is a regulation of attachment of mitotic spindle microtubules to kinetochore
Regulates: negatively regulates attachment of mitotic spindle microtubules to kinetochore
